central nervous system disease
Homo sapiens, Harmonizome dataset DISEASES Curated Gene-Disease Association Evidence Scores

A nervous system disease that affects either the spinal cord (myelopathy) or brain (encephalopathy) of the central nervous system. (Human Disease Ontology, DOID_331)

Set type: disease
Association: gene-disease associations by integrating evidence from manual literature curation
Measurement: association by literature curation

Genes (374):
AARS1, ABCB7, ABCD1, ACO2, ACTB, ADAM10, ADSL, AFG3L2, AIFM1, AIMP1, ALDH7A1, ALS2, AMPD2, ANG, ANO10, ANO3, AP5Z1, APLP1, APOE, APP, APTX, AR, ARHGEF9, ARL6IP1, ARSA,
ARSB, ARX, ASAH1, ASPA, ATF1, ATIC, ATL1, ATM, ATN1, ATP13A2, ATP1A2, ATP1A3, ATP2A2, ATP2B3, ATP6AP2, ATP7A, ATXN1, ATXN10, ATXN2, ATXN3, ATXN7, B4GALNT1, BCAP31, BEAN1, BICD2,
BRAT1, BSCL2, BTBD9, C19orf12, C9orf72, CACNA1A, CACNA1D, CACNA1H, CACNB4, CASR, CDK5, CDKL5, CHCHD10, CHD2, CHMP2B, CHRNA2, CHRNA4, CHRNB2, CIZ1, CLCN1, CLCN2, CLN3, CLN5, CLN6, CLN8,
CLP1, CNTN2, CNTNAP2, COASY, COQ2, COQ8A, CPA6, CSTB, CTSD, CTSF, CYP27B1, CYP2U1, CYP7B1, DAGLA, DCAF8, DCTN1, DCX, DDHD1, DDHD2, DEPDC5, DHTKD1, DNAJB2, DNAJC5, DNAJC6, DNM2,
DOCK7, DPP6, DRD2, DRD5, DYNC1H1, EEF2, EFHC1, EGR2, EIF2B1, EIF2B2, EIF2B3, EIF2B4, EIF2B5, EIF4G1, EML1, ENTPD1, EPM2A, ERBB4, ERLIN2, FA2H, FBXO38, FBXO7, FGD4, FGF14, FGGY,
FIG4, FLVCR1, FMR1, FOLR1, FOXC1, FTL, FUS, FXN, GABRA1, GABRB3, GABRD, GABRG2, GALC, GAN, GARS1, GBA1, GBA2, GCH1, GDAP1, GFAP, GIGYF2, GJB1, GJC2, GLB1, GM2A,
GNAL, GNAO1, GNB4, GOSR2, GRIN2A, GRM1, GRN, GSK3A, GSK3B, HEXA, HEXB, HIP1, HK1, HLA-DRB1, HNRNPA1, HSPB1, HSPB3, HSPB8, HSPD1, HTRA2, HTT, HYCC1, IER3IP1, IGHMBP2, IL2RA,
IL7R, INF2, ITM2B, ITPR1, KARS1, KCNC3, KCND3, KCNJ10, KCNMA1, KCNQ2, KCNQ3, KCNT1, KIF1A, KIF1B, KIF1C, KIF5A, L1CAM, LGI1, LITAF, LMNA, LMNB1, LRRK2, LRSAM1, MAP2K5, MAPK10,
MAPT, MARS2, MATR3, MED25, MEF2C, MEIS1, MFN2, MFSD8, MPZ, MTMR2, MTPAP, MTRFR, NAGA, NALCN, NDRG1, NECAP1, NEFH, NEFL, NHLRC1, NIPA1, NOP56, NOTCH3, NT5C2, NTRK1, OPTN,
PANK2, PARK7, PCDH19, PDK3, PDYN, PFN1, PHF6, PIGA, PIGN, PIGT, PIK3R5, PINK1, PLA2G6, PLCB1, PLD3, PLEKHG5, PLP1, PMP22, PNKD, PNPLA6, PNPO, POLG, POLR3A, POLR3B, PPP2R2B,
PPP5C, PPT1, PRICKLE1, PRICKLE2, PRKCG, PRKN, PRKRA, PRNP, PRPH, PRPS1, PRRT2, PRX, PSAP, PSEN1, PSEN2, PTPRD, QARS, RAB7A, RALGPS2, REEP1, REEP2, ROGDI, RTN2, RUBCN, SACS,
SBF1, SBF2, SCARB2, SCN11A, SCN1A, SCN1B, SCN2A, SCN8A, SCN9A, SEPTIN9, SERPINI1, SETX, SGCE, SH3TC2, SIGMAR1, SIRT2, SKOR1, SLC12A1, SLC19A3, SLC25A22, SLC2A1, SLC33A1, SLC35A2, SLC35A3, SLC5A7,
SLC6A3, SLC9A6, SLITRK1, SMN1, SMN2, SMPD1, SNCA, SNCAIP, SNIP1, SOD1, SORL1, SPART, SPAST, SPG11, SPG21, SPG7, SPR, SPTAN1, SPTBN2, SRPX2, ST3GAL3, ST3GAL5, STUB1, STXBP1, SUMF1,
SYN1, SYNE1, SYNJ1, SYT14, SZT2, TAF1, TARDBP, TBC1D24, TBP, TCF4, TDP1, TECPR2, TFG, TGM6, TH, THAP1, TMEM106B, TNFRSF1A, TOR1A, TOX3, TPP1, TREX1, TRIM2, TRPM7, TRPV4,
TSC1, TTBK2, TWNK, TXNDC12, UBA1, UBQLN2, UCHL1, VAMP1, VAPB, VCP, VPS13A, VPS35, VPS37A, VPS53, WASHC5, WDR45, WWOX, YARS1, ZEB2, ZFYVE26, ZFYVE27, ZIC1, ZIC4, ZNF592
